Compounds and their targets, Probes & Drugs
Organism: Homo sapiens
Each line gives the genes, then the name.

E (inhibitor; covalent) -> PD193158
E (inhibitor; covalent) -> PD195310
EBNA1 (biochemical pActivity 5.23); LMNA (biochemical pActivity 4.7) -> WAY-344643
EBNA1 (biochemical pActivity 5.46) -> PD227162
EBP (biochemical pActivity 7.29); SIGMAR1 (biochemical pActivity 6.64); ERG2 (biochemical pActivity 5.55) -> carbisocaine
EBP (biochemical pActivity 7.75); SIGMAR1 (biochemical pActivity 8.4); ERG2 (biochemical pActivity 7.13) -> LEVEMOPAMIL
EBP (biochemical pActivity 8.22); ERG2 (biochemical pActivity 7.19); SIGMAR1 (biochemical pActivity 9.0) -> EMOPAMIL
ECE1 (biochemical pActivity 5.32) -> PD127819
ECE1 (biochemical pActivity 5.52) -> PD233119
ECE1 (biochemical pActivity 5.82) -> PO3 2-Leu-Trp-O-3K
ECE1 (biochemical pActivity 5.89) -> WS-75624B
ECE1 (biochemical pActivity 6.02); MME (biochemical pActivity 8.16) -> CGS-314447
ECE1 (biochemical pActivity 6.92) -> PD129360
ECE1 (biochemical pActivity 7.1); ACE (biochemical pActivity 8.6); MME (biochemical pActivity 7.05) -> SCH-54470
ECE1 (biochemical pActivity 7.38) -> SM19712
ECE1 (biochemical pActivity 8.02) -> PD129358
ECE1 (biochemical pActivity 8.16; cellular pActivity 7.12) -> CHEMBL191879
ECE1 (cellular pActivity 5.93); MUS81 (cellular pActivity 5.93); GLP1R (agonist; biochemical pActivity 10.36; cellular pActivity 8.36; drug target) -> liraglutide
ECE1 (cellular pActivity 6.23); MUS81 (cellular pActivity 6.23); ECE2 (cellular pActivity 5.88) -> Dyngo-4a
ECE1 (inhibitor; biochemical pActivity 5.64) -> PD159790
ECE1 (inhibitor; biochemical pActivity 5.8); MME (inhibitor; biochemical pActivity 8.4) -> KC-12615
ECE1 (inhibitor; biochemical pActivity 5.92); MME (biochemical pActivity 8.85) -> PMID19899765C22
ECE1 (inhibitor; biochemical pActivity 7.38) -> SM19712
ECE2 (biochemical pActivity 5.19) -> Quininib
ECE2 (inhibitor; biochemical pActivity 5.33) -> S136492
ECR (biochemical pActivity 5.74; cellular pActivity 4.43); USP (biochemical pActivity 5.74; cellular pActivity 4.43); POLB (biochemical pActivity 4.05) -> RH-5849
ECR (biochemical pActivity 6.36) -> RG 102240
ECR (biochemical pActivity 7.21) -> CYASTERONE
ECR (cellular pActivity 5.11); USP (cellular pActivity 5.11) -> HALOFENOZIDE
ECR (cellular pActivity 8.22); USP (cellular pActivity 4.78); ABCB1 (cellular pActivity 4.35) -> METHOXYFENOZIDE
ECR (cellular pActivity 9.0) -> CHROMAFENOZIDE
EDNRA (agonist; biochemical pActivity 8.15; cellular pActivity 10.64) -> ET-1
EDNRA (agonist; biochemical pActivity 8.2) -> endothelin-2
EDNRA (agonist; biochemical pActivity 9.0) -> [125I]ET-2 (human)
EDNRA (agonist; biochemical pActivity 9.8); EDNRB (agonist; biochemical pActivity 9.6) -> PD144324
EDNRA (antagonist; biochemical pActivity 10.1) -> TBC-3711
EDNRA (antagonist; biochemical pActivity 11.0) -> Edonentan anhydrous
EDNRA (antagonist; biochemical pActivity 7.15; cellular pActivity 7.69; drug target); EDNRB (biochemical pActivity 4.7); ABCC2 (biochemical pActivity 4.08) -> BQ-123
EDNRA (antagonist; biochemical pActivity 7.64; cellular pActivity 7.75; drug target); EDNRB (cellular pActivity 7.68) -> TEZOSENTAN
EDNRA (antagonist; biochemical pActivity 8.3; cellular pActivity 7.68; drug target) -> ZIBOTENTAN
